GGGGCGG
Homo sapiens, miEAA, miRBase Seed family mature

microRNAs (4):
- hsa-miR-3180-3p
- hsa-miR-3196
- hsa-miR-3180
- hsa-miR-6816-5p
